Organism: Homo sapiens
Source: Human Phenotype Ontology gene annotations

Genes with this phenotype in their diseases (1):
- SYT1 (synaptotagmin 1): Infantile hypotonia-oculomotor anomalies-hyperkinetic movements-developmental delay syndrome (ORPHA:522077, occasional)

Phenotype: Abnormal location of the eyebrow
Anomalous anatomical placement of the eyebrow.
Identifier: HP:0040296
Synonyms: Abnormal location of eyebrows; Abnormally placed eyebrows
Parent terms: is a Abnormal eyebrow morphology
